Set: protein transmembrane transporter activity (GO:0008320)
Species: Caenorhabditis elegans
Database: WormEnrichr library GO Molecular Function AutoRIF
Set type: genes linked to the term through PubMed papers that mention both

Genes (62):
- acr-16 (Acetylcholine receptor subunit alpha-type acr-16)
- acr-2 (Acetylcholine receptor subunit beta-type acr-2)
- acr-3 (Acetylcholine receptor subunit beta-type acr-3)
- apl-1 (Amyloid-beta-like protein)
- avr-15 (Ig-like domain-containing protein;Neurotransmitter-gated ion-channel transmembrane domain-containing protein)
- calf-1 (CAlcium channel Localization Factor)
- cav-2 (Caveolin-2)
- cup-4 (Acetylcholine receptor-like protein cup-4)
- daf-12 (Nuclear hormone receptor HR3;Nuclear hormone receptor family member daf-12)
- daf-16 (Forkhead box protein O)
- dat-1 (Sodium-dependent dopamine transporter)
- deg-3 (Acetylcholine receptor subunit alpha-type deg-3)
- des-2 (Acetylcholine receptor DES-2-like protein;Acetylcholine receptor subunit alpha-type des-2)
- dma-1 (LRRCT domain-containing protein)
- egl-36 (Potassium voltage-gated channel protein egl-36)
- exp-1 (Gamma-aminobutyric acid receptor exp-1)
- F46C5.9 (WD_REPEATS_REGION domain-containing protein)
- gcy-35 (Guanylate cyclase domain-containing protein;Soluble guanylate cyclase gcy-35)
- gcy-36 (Soluble guanylate cyclase gcy-36)
- inx-6 (Innexin-6)
- islo-1 (Interactor with SLO-1)
- kvs-1 (BTB domain-containing protein)
- let-23 (Receptor tyrosine-protein kinase let-23;receptor protein-tyrosine kinase)
- lev-10 (CUB domain-containing protein)
- lev-9 (Protein lev-9)
- lig-4 (DNA ligase IV)
- lin-18 (Inactive tyrosine-protein kinase RYK)
- mec-10 (Degenerin mec-10)
- mec-4 (Degenerin mec-4)
- moa-1 (WSN domain-containing protein)
- moa-2 (Protein moa-2)
- nhx-2 (Na(+)/H(+) exchanger protein 2)
- npr-1 (Neuropeptide receptor npr-1)
- nstp-10 (GDP-fucose transporter;Sugar phosphate transporter domain-containing protein)
- ocr-2 (Ion transport domain-containing protein)
- odr-10 (Serpentine receptor class r-10)
- odr-4 (Odorant response abnormal protein 4)
- osm-9 (Ion transport domain-containing protein)
- pept-1 (Peptide transporter family 1)
- pept-2 (Peptide transporter family 2)
- pept-3 (Peptide transporter 3)
- rab-10 (Ras-related protein Rab-10)
- ric-3 (Resistance to inhibitors of cholinesterase protein 3)
- slo-1 (BK channel;Calcium-activated potassium channel slo-1)
- sup-10 (Putative potassium channel regulatory protein sup-10)
- sup-9 (Two pore potassium channel protein sup-9)
- tax-2 (Cyclic nucleotide-binding domain-containing protein)
- tmd-2 (Tropomodulin)
- twk-18 (TWiK family of potassium channels protein 18)
- unc-116 (Kinesin heavy chain)
- unc-2 (Voltage-dependent calcium channel type A subunit alpha-1)
- unc-32 (V-type proton ATPase 116 kDa subunit a 1)
- unc-36 (Voltage-dependent calcium channel unc-36)
- unc-38 (Acetylcholine receptor subunit alpha-type unc-38)
- unc-49 (Gamma-aminobutyric acid receptor subunit beta;Neur_chan_memb domain-containing protein;Neurotransmitter-gated ion-channel ligand-binding domain-containing protein;Neurotransmitter-gated ion-channel transmembrane domain-containing protein;uncharacterized protein)
- unc-93 (Putative potassium channel regulatory protein unc-93)
- vha-1 (V-type proton ATPase 16 kDa proteolipid subunit c 1)
- vha-11 (V-type proton ATPase subunit C)
- vha-4 (V-type proton ATPase 21 kDa proteolipid subunit c'')
- vha-5 (V-type proton ATPase 116 kDa subunit a 2)
- vha-6 (V-type proton ATPase 116 kDa subunit a 3)
- vha-7 (V-type proton ATPase 116 kDa subunit a 4)
